Set: TG(20:4(5Z,8Z,11Z,14Z)/20:2n6/22:5(4Z,7Z,10Z,13Z,16Z))
Species: Homo sapiens
Database: Harmonizome dataset HMDB Metabolites of Enzymes
Link: http://www.hmdb.ca/metabolites/HMDB54202
Set type: metabolite
Association: protein-metabolite associations by manual literature curation
Measurement: association by literature curation

Genes (34):
- CES1 (carboxylesterase 1)
- APOA1 (apolipoprotein A1)
- MTTP (microsomal triglyceride transfer protein)
- LIPC (lipase C, hepatic type)
- APOA5 (apolipoprotein A5)
- LIPF (lipase F, gastric type)
- MOGAT3 (monoacylglycerol O-acyltransferase 3)
- PNLIP (pancreatic lipase)
- CPT1B (carnitine palmitoyltransferase 1B)
- PNLIPRP1 (pancreatic lipase related protein 1)
- MOGAT2 (monoacylglycerol O-acyltransferase 2)
- APOC3 (apolipoprotein C3)
- APOE (apolipoprotein E)
- SLC27A1 (solute carrier family 27 member 1)
- MGLL (monoglyceride lipase)
- LIPA (lipase A, lysosomal acid type)
- DGAT1 (diacylglycerol O-acyltransferase 1)
- PLB1 (phospholipase B1)
- PNLIPRP2 (pancreatic lipase related protein 2 (gene/pseudogene))
- APOA4 (apolipoprotein A4)
- CPT1A (carnitine palmitoyltransferase 1A)
- P4HB (prolyl 4-hydroxylase subunit beta)
- CEL (carboxyl ester lipase)
- PNPLA3 (patatin like domain 3, 1-acylglycerol-3-phosphate O-acyltransferase)
- CPT2 (carnitine palmitoyltransferase 2)
- PNPLA4 (patatin like domain 4, phospholipase and triacylglycerol lipase)
- CD36 (CD36 molecule (CD36 blood group))
- LIPG (lipase G, endothelial type)
- LIPE (lipase E, hormone sensitive type)
- LPL (lipoprotein lipase)
- MOGAT1 (monoacylglycerol O-acyltransferase 1)
- APOB (apolipoprotein B)
- CETP (cholesteryl ester transfer protein)
- DGAT2 (diacylglycerol O-acyltransferase 2)
